Signature: StemCell_Bhattacharya05_2843genes
Species: Homo sapiens
Database: GeneSigDB
Description: Supplementary Table 1Sa. Overexpression of genes (> 2 fold) in BG02 hESC compared to huURNA
Tissue: Stem Cell
Study organism: Human
Platform: Agilent_Human1A
Source paper: PMID 16207381, Table1Sa1

Genes (2586):
AACS, AAGAB, AAMP, ABCA7, ABCA8, ABCB10, ABCC1, ABCD3, ABCE1, ABCF1, ABCF2, ABCG2, ABHD10, ABRACL, AC011477.2, AC023024.1, AC025171.1, AC069214.1, AC093799.1, AC104304.1, AC109322.3, AC133485.1, AC142525.3, ACADM, ACAT2,
ACIN1, ACP1, ACSS3, ACTA1, ACTB, ACTC1, ACTG1, ACTL6A, ACTR10, ACTR2, ACTR3, ACTR5, ACTR6, ACVR2B, ADA, ADAM19, ADAM23, ADAM29, ADAMTS1, ADD2, ADD3, ADGRL2, ADIPOR2, ADM, ADNP,
ADPRM, ADPRS, ADRM1, ADSL, AEN, AFDN, AFG2B, AFG3L2, AFTPH, AGGF1, AGL, AGO1, AGO2, AHCTF1, AIDA, AIFM1, AIMP1, AIMP2, AKAP1, AKAP17A, AKIRIN2, AKR1A1, AL109749.1, AL603926.3, ALDH18A1,
ALDH1A3, ALDH7A1, ALDOA, ALG5, ALG6, ALG8, ALG9, ALPK3, ALPL, ALPP, ALS2, AMMECR1, AMOTL2, AMT, ANAPC10, ANAPC11, ANAPC13, ANAPC5, ANGEL2, ANGPT4, ANK3, ANKFY1, ANKMY2, ANKRD1, ANKRD10,
ANKRD17, ANKRD28, ANKRD36, ANKRD39, ANKRD49, ANKRD7, ANLN, ANP32A, ANP32CP, ANP32D, ANXA2P1, ANXA5, ANXA7, AP1AR, AP1M2, AP2B1, AP2S1, AP3B1, AP3M1, AP3S1, APAF1, APBB2, APEX1, APEX2, API5,
APLNR, APLP2, APP, APPL2, APTX, ARAF, ARCN1, ARF3, ARF4, ARFGAP1, ARG2, ARGLU1, ARHGAP11A, ARHGAP21, ARHGAP23, ARHGEF18, ARID1A, ARID2, ARID3A, ARID4B, ARIH1, ARL17A, ARL5B, ARL6IP1, ARMC8,
ARMC9, ARPC2, ARPC3, ARSL, ASB3, ASNS, ASNSD1, ASPM, ASXL1, ATAD2, ATAD3A, ATAD5, ATF4, ATF5, ATF7IP2, ATG101, ATG3, ATG4A, ATL2, ATP1B1, ATP1B3, ATP23, ATP2B1, ATP5F1A, ATP5F1B,
ATP5F1E, ATP5MC2, ATP5MC3, ATP5MG, ATP5MJ, ATP5PB, ATP5PD, ATP5PF, ATP5PO, ATP6V0E1, ATPAF1, ATRX, ATXN10, ATXN2L, ATXN7L3, AUNIP, AURKA, AURKAIP1, AURKB, AVEN, AXIN2, AZI2, B3GNT7, B4GALT3, B4GALT5,
B9D1, BACE2, BAG5, BATF3, BAZ1B, BBS10, BBX, BCAP31, BCAR3, BCCIP, BCL7B, BCOR, BEND3, BEX4, BGLAP, BHLHE40, BICD2, BIRC2, BIRC6, BLMH, BLOC1S4, BLOC1S6, BLTP1, BMP10, BMP2,
BMP4, BMP6, BMP7, BMPR1A, BNIP3, BOK, BORA, BPIFB4, BRD8, BRD9, BRF2, BRIX1, BRMS1, BRPF1, BTAF1, BTBD1, BTBD10, BUB1, BUB3, BZW2, C10orf88, C11orf24, C11orf58, C12orf43, C14orf119,
C1GALT1, C1GALT1C1, C2CD5, C5AR2, C5orf15, C6orf62, C7orf25, C8orf33, C9orf78, CA14, CA2, CAAP1, CACHD1, CALM1, CALR, CALU, CAND1, CANX, CAP1, CAPZA2, CARS1, CASC3, CASD1, CASK, CASP10,
CBLC, CBR4, CBX1, CBX3, CCDC150, CCDC167, CCDC39, CCDC47, CCDC51, CCDC81, CCDC82, CCDC90B, CCDC91, CCN1, CCN2, CCNA2, CCNB1, CCNB2, CCNC, CCND1, CCND2, CCNE1, CCNH, CCNJ, CCNL1,
CCNT1, CCR9, CCT2, CCT3, CCT4, CCT5, CCT8, CCZ1B, CD164, CD200, CD2AP, CD2BP2, CD44, CD46, CD63, CD79B, CDA, CDC123, CDC14B, CDC20, CDC23, CDC25B, CDC25C, CDC27, CDC42,
CDC42SE1, CDC50A, CDC7, CDC73, CDCA3, CDCA4, CDH1, CDH3, CDK1, CDK2, CDK2AP1, CDK4, CDK5RAP1, CDK6, CDK8, CDKAL1, CDKN2A, CDKN3, CDT1, CDV3, CDX1, CEBPG, CENPE, CENPH, CENPK,
CENPU, CEP128, CEP131, CEP15, CEP152, CEP57, CER1, CERS2, CERS6, CERT1, CES2, CFAP298, CFAP97, CFL1, CHAF1B, CHD1, CHD1L, CHD4, CHML, CHMP1B, CHMP2A, CHMP2B, CHMP5, CHORDC1, CHRAC1,
CHRD, CHRM3, CHST11, CHST6, CHTF18, CIAO1, CIAPIN1, CILK1, CISD1, CIT, CKAP2, CKAP5, CKS1B, CLDN7, CLIC4, CLINT1, CLK2, CLN6, CLNS1A, CLP1, CLPP, CLTA, CLTC, CLUH, CMAS,
CMC2, CMPK1, CMTM6, CNDP2, CNIH4, CNKSR1, CNMD, CNN3, CNOT1, CNOT11, CNOT2, CNOT6, CNOT7, CNOT8, CNTLN, COA3, COA4, COG3, COG8, COL12A1, COL18A1, COL4A1, COL5A2, COL7A1, COLGALT1,
COMMD4, COP1, COPB1, COPB2, COPG2, COPS3, COPS4, COPS5, COPS7B, COPS8, COPZ1, COQ3, COQ7, CORO1C, COX20, COX4I1, COX5A, COX6A1, COX7B, COX7C, COXFA4, CPAP, CPLX2, CPOX, CPS1,
CPSF4, CPSF6, CPSF7, CPVL, CRABP1, CRABP2, CRAMP1, CRB1, CRELD1, CRK, CRKL, CRLF1, CRMP1, CRYBG1, CRYGA, CS, CSAD, CSE1L, CSGALNACT2, CSK, CSNK1A1, CSNK1D, CSNK2A1, CSRNP1, CSRP2,
CST4, CST8, CTBP2, CTDNEP1, CTH, CTNNA1, CTNS, CTPS2, CTR9, CTRC, CTSV, CTTN, CUL1, CUL2, CUL4A, CUL5, CWC15, CWC22, CWC25, CWC27, CWF19L1, CYB5B, CYP24A1, CYP26A1, CYP2C8,
CYTL1, DAD1, DARS1, DAZAP1, DBF4, DBN1, DBNDD1, DBNDD2, DCAF13, DCAF17, DCPH1, DCPS, DCTN2, DCTPP1, DCUN1D1, DDB1, DDB2, DDOST, DDX10, DDX11, DDX21, DDX27, DDX28, DDX31, DDX39B,
DDX47, DDX50, DDX55, DEF8, DEFA1B, DEFA5, DENND10, DENND5A, DENR, DERA, DGUOK, DHCR24, DHCR7, DHFR, DHX32, DHX35, DHX36, DHX37, DHX40, DHX8, DIABLO, DIAPH2, DIO3, DIP2B, DKC1,
DKK1, DKKL1, DLEU1, DLG5, DLGAP5, DMAC1, DNAAF2, DNAAF4, DNAH11, DNAJA1, DNAJA3, DNAJB11, DNAJB6, DNAJC1, DNAJC7, DNAJC8, DNMT1, DNMT3A, DNMT3B, DPAGT1, DPH1, DPH5, DPP3, DPYSL2, DRAP1,
DSC2, DSEL, DSG2, DSN1, DSP, DTL, DTYMK, DUS4L, DUSP10, DUSP12, DUSP14, DUSP4, DUSP5, DUSP6, DUT, DVL2, DYNC1LI2, DYNC2H1, DYNLL1, DZIP3, E2F3, E2F6, E2F8, EAPP, EBAG9,
ECD, ECI2, EED, EEF1A1, EEF1B2, EEF1D, EEF1G, EEF2, EFL1, EFNA4, EFNB2, EGLN3, EGR1, EID1, EID3, EIF1, EIF2B2, EIF2B3, EIF2B4, EIF2S1, EIF3B, EIF3C, EIF3D, EIF3E, EIF3F,
EIF3G, EIF3H, EIF3J, EIF3K, EIF3L, EIF3M, EIF4A1, EIF4A2, EIF4E2, EIF4EBP1, EIF4G2, EIF4H, EIF5, EIF5B, EIF6, ELAVL1, ELF2, ELK1, ELOA, ELOC, ELOVL1, ELOVL5, ELOVL6, ELP1, ELP4,
ELP5, EML1, EML4, EMSY, ENO1, ENOX2, ENSA, ENTPD5, ENTPD7, ENTREP1, ENY2, EOGT, EOMES, EP300, EPB41L2, EPCAM, EPHA1, EPHB3, EPHB4, EPHX3, EPRS1, EPS8L1, ERBB2, ERCC5, ERCC6L,
ERGIC1, ERGIC2, ERH, ERI1, ERP29, ESF1, ESPL1, ESRP1, ESRP2, ETNK2, ETV4, ETV5, EWSR1, EXOC2, EXOSC10, EXOSC2, EXOSC3, EXOSC5, EXOSC7, EXOSC9, EXT2, EZH2, EZR, F11R, F2RL1,
F8, FABP5, FADD, FADS1, FADS2, FAF2, FAM110B, FAM135A, FAM162A, FAM174B, FAM204A, FAM216A, FAM50A, FAM50B, FANCD2, FANCG, FANCI, FAR2, FARSA, FARSB, FASTKD3, FASTKD4, FBL, FBLIM1, FBN2,
FBP2, FBXL14, FBXO11, FBXO22, FBXO3, FBXO42, FBXO5, FDPS, FEM1B, FEN1, FERMT1, FGD1, FGF13, FGF18, FGF2, FGF4, FGFBP1, FGFR3, FHIP2A, FILIP1L, FJX1, FKBP11, FKBP1A, FKBP3, FKBP4,
FKBP5, FKBPL, FLAD1, FLNC, FN1, FN3KRP, FNBP1L, FNDC3B, FNTA, FOCAD, FOXA2, FOXD1, FOXJ3, FOXM1, FOXRED1, FRAT2, FST, FSTL1, FUBP1, FUBP3, FUCA2, FUS, FUT4, FXN, FXR1,
FXYD5, FZD10, FZD6, FZD7, G2E3, G3BP1, GABARAPL1, GAL, GALE, GALNT1, GALNT12, GAN, GAPDH, GARS1, GART, GBA1, GCA, GCC1, GCFC2, GCLC, GDF3, GDI2, GEMIN4, GEMIN6, GFPT2,
GGA3, GGCT, GGH, GGNBP2, GGPS1, GIGYF2, GINS1, GINS2, GINS3, GIP, GIPC2, GJA1, GLA, GLB1, GLDC, GLE1, GLO1, GLOD4, GLRX5, GLUD2, GMFB, GMNN, GMPS, GNA11, GNAI3,
GNAS, GNB1, GNG10, GNL2, GNL3, GOLGA3, GOLGA4, GOLGA6B, GOLGA7, GOLIM4, GOLM1, GOPC, GORAB, GORASP2, GOT2, GPAM, GPATCH8, GPBP1L1, GPC4, GPC6, GPD2, GPHRB, GPN1, GPN3, GPR143,
GPR50, GPX1, GRAMD1A, GRB2, GRB7, GRIPAP1, GRK5, GRM5, GSPT2, GSR, GSTO1, GTF2B, GTF2E2, GTF2F1, GTF2H1, GTF2H4, GTF2I, GTF3A, GTF3C4, GTPBP8, GTSE1, GYG2, GYPC, GZF1, H1-0,
H2AX, H2AZ2, H2BC5, HACD2, HAND1, HAPLN1, HARS1, HAS3, HAUS6, HCFC1, HDAC1, HDAC2, HDAC6, HDAC8, HDGF, HEATR5B, HEATR6, HELLS, HELZ, HEMGN, HERC6, HES1, HEXB, HIC1, HIC2,
HIF1A, HIKESHI, HILPDA, HINT1, HIPK1, HK1, HK2, HLX, HMBS, HMG20A, HMGA1, HMGB1, HMGB2, HMGB3, HMGCR, HMGCS1, HMGN2, HMGN3, HMGXB4, HNRNPA0, HNRNPA1, HNRNPAB, HNRNPC, HNRNPF, HNRNPH1,
HNRNPH2, HNRNPK, HNRNPL, HNRNPLL, HNRNPU, HOMER1, HOMER2, HOMER3, HOXC4, HPS3, HROB, HSD17B10, HSP90AA1, HSP90AB1, HSP90B1, HSPA14, HSPA4, HSPA5, HSPA8, HSPA9, HSPB8, HSPBP1, HSPD1, HTATIP2, HTATSF1,
HYCC1, HYPK, IARS2, IBTK, ICE2, ICMT, ID1, ID2, ID3, IDE, IDH1, IDI1, IER2, IER3, IFFO2, IFITM1, IFRD1, IFRD2, IFT70A, IFT74, IGDCC3, IGDCC4, IGF2, IGF2BP2, IGF2R,
IGFBP2, IGSF1, IGSF3, IGSF9, IK, IKBKE, IKBKG, IL11, IL23A, IL6, ILF3, IMMT, IMP4, IMPA1, IMPDH2, INAVA, ING2, ING3, INSIG2, INTS10, INTS12, INTS13, INTS2, INTS8, INTS9,
IPO5, IQGAP1, IRAK1, ISCA1, ISG15, IST1, ITGA5, ITGA6, ITGAE, ITGAV, ITGB1, ITGB1BP2, ITGB3BP, ITGB5, ITM2C, ITPA, ITSN1, IVNS1ABP, IWS1, JADE1, JAG1, JARID2, JMJD1C, JPT1, JTB,
JUN, JUP, KARS1, KAT14, KAT7, KATNA1, KATNBL1, KB-1995A5.13, KCNJ6, KCTD10, KCTD5, KCTD9, KDM2B, KDM3A, KDM3B, KDM5A, KDM7A, KEAP1, KHDC4, KHSRP, KIAA1191, KIAA1549, KIF14, KIF15, KIF1B,
KIF1C, KIF20B, KIF22, KIF2C, KIF4A, KIF5C, KITLG, KLF6, KLF7, KLHL18, KLHL7, KNOP1, KNSTRN, KNTC1, KPNA1, KPNA2, KPNA3, KPNA4, KPNB1, KRT18, KRT19, KRT19P2, KRT8, KYAT3, L3MBTL2,
LAG3, LAGE3, LAMB1, LAMC3, LAMP2, LAMTOR1, LAMTOR3, LAMTOR5, LAPTM4B, LARP1, LARP4, LARP7, LARS1, LASP1, LBR, LCK, LCMT1, LCOR, LDHA, LDHB, LEFTY1, LEFTY2, LEMD3, LGALS1, LGALS12,
LGR4, LIFR, LIG1, LIN28A, LMAN1, LMAN2, LMNB1, LMNB2, LMO3, LMOD1, LPGAT1, LRCH2, LRP4, LRP6, LRP8, LRRC42, LRRC47, LRRC59, LRRC61, LRRC7, LRRC8E, LRRFIP1, LRRN1, LSG1, LSM14A,
LSM2, LSM3, LSM4, LSM6, LSM7, LSR, LTN1, LUZP1, LYAR, LYPLA1, LYRM4, LYSMD3, LYZ, LZTS1, M6PR, MACO1, MACROH2A2, MAD2L1BP, MAD2L2, MAGEF1, MAGOH, MAIP1, MAK16, MAN1B1, MAN2A1,
MANEA, MANF, MAP10, MAP1LC3B, MAP2K3, MAP3K13, MAP3K2, MAP3K4, MAP4K3, MAP4K4, MAP7D3, MAP9, MAPK12, MAPK1IP1L, MAPK8, MAPK9, MAPKAP1, MAPKAPK5, MAPRE1, MARCHF5, MARCHF7, MARCKSL1, MARS1, MAST2, MATR3,
MBTPS1, MCCC1, MCL1, MCM10, MCM2, MCM3AP, MCM4, MCM5, MCM7, MCM8, MCMBP, MCOLN3, MCRS1, MDC1, MDH1, MDH2, MDK, ME2, MEAF6, MED1, MED13, MED13L, MED21, MED23, MED24,
MED27, MED29, MED7, MEIS3, MERTK, METAP1, METTL1, METTL14, METTL17, METTL8, MEX3C, MFAP1, MFAP2, MFAP3, MFAP3L, MFF, MFHAS1, MFSD6, MGA, MGAT2, MGST1, MICB, MID1, MID1IP1, MIER1,
MIF, MIMS2, MINDY3, MINPP1, MIS18A, MIS18BP1, MIXL1, MKKS, MKLN1, MKNK2, MKRN1, MKS1, MLF2, MLX, MMD, MMP15, MMP2, MMS19, MN1, MNAT1, MOB1A, MOB1B, MOG, MORC4, MORF4L1,
MPDZ, MPG, MPHOSPH9, MPP1, MPRIP, MPZL1, MRE11, MRFAP1, MRM1, MRM3, MRPL1, MRPL15, MRPL17, MRPL18, MRPL19, MRPL23, MRPL24, MRPL27, MRPL28, MRPL30, MRPL32, MRPL35, MRPL36, MRPL37, MRPL39,
MRPL42, MRPL44, MRPL46, MRPL48, MRPL50, MRPS10, MRPS12, MRPS2, MRPS23, MRPS24, MRPS27, MRPS30, MRPS31, MRPS35, MRPS7, MRTO4, MSANTD2, MSL1, MSMO1, MT1B, MT1M, MT1X, MTCH2, MTERF2, MTERF3,
MTF2, MTFP1, MTHFD1, MTHFD2, MTHFS, MTM1, MTMR2, MTOR, MTREX, MTRF1L, MXRA7, MYC, MYCLP1, MYDGF, MYEF2, MYL1, MYL4, MYL6, MYL7, MYO16, MYO19, NAA10, NAA16, NAA20, NAA25,
NAA35, NAA40, NAA50, NAALAD2, NAB1, NACA2, NAGK, NAMPT, NANOG, NAP1L1, NARF, NARS1, NASP, NAT10, NAV2, NBAS, NBR2, NCAPD3, NCAPG2, NCBP2, NCBP3, NCK1, NCKAP1, NCLN, NCOA3,
NCOA4, NCOR1, NDC1, NDUFA1, NDUFA12, NDUFA6, NDUFA9, NDUFAB1, NDUFB10, NDUFB11, NDUFB3, NDUFB4, NDUFB5, NDUFB9, NDUFC2, NDUFS1, NDUFS3, NDUFS4, NDUFS5, NDUFS6, NECAB1, NECTIN2, NECTIN3, NEDD8, NEFH,
NEK7, NELFB, NEMP1, NES, NET1, NETO2, NF2, NFAT5, NFU1, NFYA, NHLH1, NHP2, NHSL3, NIF3L1, NIN, NIPA2, NIPBL, NIPSNAP1, NIPSNAP2, NKAP, NKAPD1, NKAPL, NKRF, NKTR, NLGN1,
NLGN4X, NME1, NME2, NME4, NMI, NMRK2, NMU, NOAZFP, NOC2L, NOC3L, NOL11, NOL6, NOL7, NOL9, NOLC1, NOP10, NOP14, NOP16, NPEPPS, NPM1, NPM3, NR0B1, NR2F6, NREP, NRM,
NSD1, NSD2, NSFL1C, NSRP1, NT5C, NT5C3A, NTHL1, NTN1, NUAK1, NUBP1, NUCKS1, NUCLEOLIN, NUDC, NUDT1, NUDT15, NUDT21, NUDT5, NUDT9, NUFIP2, NUP107, NUP133, NUP153, NUP155, NUP205, NUP37,
NUP43, NUP62CL, NUP85, NUP88, NUP93, NUSAP1, NVL, NXN, OARD1, OAZ1, OAZ2, OBI1, OCRL, OGFRL1, OIP5, OLA1, OLFML2A, OLFML3, OR1D4, OR2B6, ORC1, ORMDL2, OSBPL11, OSBPL9, OSGEP,
OSTF1, OTUD3, OTUD4, OTUD5, OTX2, OXSR1, P3H1, P4HA1, P4HB, PA2G4, PAAF1, PABPC1, PABPC3, PABPC4, PABPN1, PAK1, PAK1IP1, PAK2, PALD1, PALLD, PAM16, PANK2, PANK3, PAPSS1, PARK7,
PARL, PARN, PARP1, PARP11, PARP8, PARPBP, PAXBP1, PAXIP1, PBK, PBRM1, PBX2, PCBP1, PCBP2, PCCB, PCDH1, PCDH17, PCDHAC2, PCDHB5, PCF11, PCID2, PCM1, PCNP, PCNX1, PCTP, PCYT1B,
PDAP1, PDCD10, PDCD11, PDCD2, PDCD6IP, PDE6A, PDE6C, PDGFA, PDHA1, PDHB, PDIA3, PDIA5, PDK1, PDLIM1, PDS5A, PDS5B, PDSS2, PEBP1, PEG10, PELI1, PELO, PERP, PES1, PEX1, PFAS,
PFDN1, PFDN2, PFDN4, PFDN5, PFDN6, PFKP, PFN1, PGAM1, PGAP2, PGD, PGGHG, PGK1, PGM1, PGM2, PGM3, PGS1, PHACTR2, PHB1, PHB2, PHC1, PHF20L1, PHF21A, PHF23, PHF5A, PHGDH,
PHIP, PHKA1, PHLDA1, PHLDB2, PICALM, PID1, PIF1, PIGF, PIGL, PIGS, PIGU, PIK3CA, PIK3R2, PIM1, PIM2, PIMREG, PIP5K1A, PIR, PISD, PITHD1, PITPNB, PITPNC1, PITX2, PJA1, PKM,
PKP1, PKP3, PLA2G10, PLBD1, PLCB3, PLCB4, PLCG1, PLCXD1, PLEKHJ1, PLEKHO1, PLGRKT, PLK1, PLK4, PLOD2, PMEPA1, PMF1, PNP, PNPLA8, PNRC2, POC1A, PODXL, POLA1, POLA2, POLB, POLDIP3,
POLG2, POLR1D, POLR1E, POLR1G, POLR1H, POLR2B, POLR2C, POLR2D, POLR2F, POLR2L, POLR2M, POLR3D, POLR3E, POLR3F, POMP, POP1, POP4, POP5, POP7, POPDC3, PORCN, POU5F1, PPA1, PPAN, PPAT,
PPCDC, PPHLN1, PPIB, PPIL1, PPIP5K2, PPM1A, PPM1G, PPP1CA, PPP1CB, PPP1R2C, PPP1R3B, PPP2CA, PPP2R3B, PPP3CB, PPP4C, PPP4R2, PPP5C, PPP6C, PPRC1, PPWD1, PQBP1, PRCC, PRDM10, PRDM4, PRDM7,
PRDX1, PRDX2, PRDX3, PRDX4, PRDX6, PRELID1, PREP, PRICKLE4, PRKAG1, PRKAG3, PRKX, PRM1, PRMT1, PRMT5, PRODH, PROM1, PROSER1, PROX2, PRPF19, PRPF4, PRPS1, PRPSAP2, PRR11, PRR13, PRRC2C,
PRTFDC1, PSIP1, PSMA1, PSMA2, PSMA3, PSMA4, PSMA6, PSMA7, PSMB1, PSMB10, PSMB2, PSMB3, PSMB5, PSMB6, PSMB7, PSMC1, PSMC2, PSMC3, PSMC3IP, PSMC5, PSMC6, PSMD1, PSMD11, PSMD12, PSMD13,
PSMD2, PSMD3, PSMD4, PSMD7, PSMD8, PSPC1, PSTPIP2, PTBP1, PTBP2, PTCH1, PTDSS1, PTGES2, PTGES3, PTGR1, PTK7, PTPN11, PTPN12, PTPRK, PTRH2, PTTG1, PUM1, PUM3, PUS1, PVR, PWP1,
PXDN, PXMP4, PXN, QRICH1, QTMAN, QTRT2, RAB10, RAB11A, RAB17, RAB18, RAB1A, RAB20, RAB28, RAB35, RAB38, RAB3GAP1, RAB3IP, RAB4A, RAB5A, RAB5C, RAB8B, RAB9A, RABEP1, RABEPK, RABGGTB,
RAC3, RACGAP1, RACK1, RAD18, RAD21, RAD23B, RAD51AP1, RAD51C, RAI14, RALGPS2, RANBP10, RANGRF, RAP1B, RAP1GAP2, RAPGEF2, RARS2, RASA1, RBBP4, RBBP6, RBBP7, RBFA, RBM15B, RBM22, RBM26, RBM27,
RBM28, RBM34, RBM39, RBM47, RBM6, RBMS1, RBMX, RBMX2, RBMY1A1, RCBTB1, RCC1, RCC2, RCL1, RCN1, RCN2, RDH14, RELB, REXO2, REXO4, RFC2, RFC5, RFK, RFWD3, RFX7, RGPD6,
RGS10, RGS2, RHBDF1, RHBDF2, RHD, RHEB, RHOA, RHOF, RHOQ, RIC1, RIF1, RIMKLB, RINT1, RIOK2, RLIG1, RMI1, RNASEH2A, RNASEL, RND2, RNF113A, RNF114, RNF121, RNF122, RNF138, RNF14,
RNF167, RNF20, RNF4, RNF41, RNMT, RO60, ROBO1, ROCK1, ROR1, RPA1, RPA2, RPA3, RPAP1, RPAP3, RPF1, RPIA, RPL10, RPL10A, RPL12, RPL13A, RPL14, RPL15, RPL18, RPL18A, RPL19,
RPL21, RPL23A, RPL24, RPL28, RPL29, RPL30-AS1, RPL31, RPL35, RPL35A, RPL36, RPL36A, RPL36AL, RPL37A, RPL38, RPL6, RPL7, RPL7L1, RPL8, RPL9, RPLP0, RPLP1, RPLP2, RPN1, RPP30, RPP40,
RPRD1A, RPRD1B, RPRM, RPS10, RPS11, RPS16, RPS18, RPS19, RPS20, RPS21, RPS23, RPS24, RPS27, RPS27A, RPS3A, RPS5, RPS9, RPSA, RRBP1, RRM1, RRM2, RRN3, RRP12, RRP15, RRP1B,
RRP9, RRS1, RSAD1, RSF1, RSL24D1, RSU1, RTCB, RTF1, RTL8A, RTTN, RUFY3, RUNX1T1, RYK, S100A11, S100A13, S100PBP, SACK1D, SACS, SALL1, SALL2, SALL4, SAP18, SAP30BP, SAR1A, SARS1,
SART3, SAV1, SBDS, SC5D, SCAF4, SCAMP1, SCARB1, SCD, SCFD1, SCN11A, SCO1, SCPEP1, SCYL2, SDAD1, SDCCAG8, SDF2L1, SDHAF3, SDHB, SDHD, SEC11A, SEC11C, SEC13, SEC23A, SEC23IP, SEC24A,
SEC24C, SEC61A1, SEC61G, SECISBP2, SEM1, SEMA3A, SEMA6A, SENP6, SENP7, SEPHS1, SEPTIN7, SEPTIN9, SERBP1, SERF1A, SERPINB1, SERPINB9, SERPINH1, SERTAD2, SESN1, SET, SETD2, SETD3, SETX, SF3B2, SFRP2,
SFT2D1, SFTPA2, SFXN1, SH2D2A, SH2D4A, SH3BP4, SH3KBP1, SHROOM3, SIAH1, SIKE1, SIPA1L2, SIRAL1, SIRT1, SIX6, SKIC8, SKP1, SKP2, SLAIN2, SLBP, SLC11A2, SLC14A2, SLC16A1, SLC16A2, SLC16A3, SLC16A5,
SLC17A9, SLC1A5, SLC25A10, SLC25A11, SLC25A15, SLC25A24, SLC25A4, SLC25A5, SLC25A6, SLC26A6, SLC29A1, SLC2A10, SLC30A5, SLC35A2, SLC35B1, SLC35E3, SLC35G6, SLC38A1, SLC38A2, SLC39A1, SLC39A10, SLC39A14, SLC3A2, SLC4A1, SLC52A2,
SLC5A6, SLC5A9, SLC67A2, SLC6A15, SLC6A17, SLC75A1, SLC7A5, SLC9A8, SLCO3A1, SLFN12, SLK, SLMAP, SLTM, SLU7, SLX1B, SMAD2, SMAP1, SMARCA1, SMARCA4, SMARCE1, SMC6, SMG5, SMG8, SMN1, SMPD4,
SMS, SMURF2, SMYD4, SMYD5, SNAI2, SNAP23, SNF8, SNHG32, SNIP1, SNRK, SNRNP200, SNRNP25, SNRNP27, SNRNP35, SNRPA, SNRPA1, SNRPD2, SNRPF, SNRPN, SNW1, SNX12, SNX24, SNX5, SNX6, SOAT1,
SOD1, SOX2, SOX21, SPAG1, SPATS2L, SPC25, SPCS1, SPCS3, SPECC1, SPIB, SPOUT1, SPRY2, SPTA1, SPTSSA, SQLE, SRF, SRI, SRP14, SRP54, SRP68, SRPK1, SRPRB, SRRM2, SRSF1, SRSF10,
SRSF2, SRSF4, SRSF5, SRSF6, SSB, SSBP1, SSR1, SSR4, SSRP1, SSU72, ST13, ST14, STAG1, STAM, STAMBP, STARD3, STARD3NL, STARD7, STAU1, STC1, STIL, STIP1, STK24, STK36, STON1-GTF2A1L,
STRA13, STRAP, STRBP, STRN3, STX10, STX3, STX6, STX8, STXBP3, STYXL1, SUB1, SUDS3, SUGP1, SUMO1, SUMO3, SUPT16H, SUPV3L1, SURF1, SUV39H1, SYF2, SYNRG, TACC3, TAF15, TAF4, TAF5L,
TAF7, TAGLN2, TALDO1, TAOK3, TARBP2, TARDBP, TARS2, TASOR2, TATDN2, TAX1BP1, TBC1D23, TBCA, TBCE, TBL1XR1, TCEA1, TCEAL4, TCEAL9, TCERG1, TCF19, TCF7L1, TCP1, TCTN3, TDP1, TEAD1, TEAD4,
TEDC1, TEDC2, TEFM, TENM4, TENT4B, TES, TEX10, TFAM, TFB1M, TFB2M, TFCP2, TFDP1, TFDP3, TFE3, TFG, TFPI, TFPI2, TFRC, TGFBI, TGFBR1, TGIF1, TGM3, TGOLN2, TGS1, THADA,
THAP9, THOC2, THOC7, THRAP3, THUMPD1, THYN1, TIA1, TIAL1, TIGAR, TIMM10, TIMM17B, TIMM23, TIMM8B, TIMM9, TIMMDC1, TJP2, TK1, TKT, TLCD3A, TLK1, TLK2, TM7SF3, TM9SF2, TM9SF3, TMA7,
TMBIM6, TMCC3, TMCO1, TMED10, TMED2, TMED3, TMED9, TMEM11, TMEM123, TMEM126B, TMEM14B, TMEM14C, TMEM160, TMEM165, TMEM181, TMEM216, TMEM258, TMEM263, TMEM33, TMEM50A, TMEM70, TMEM87A, TMPO, TMPRSS6, TMSB10,
TMX1, TNC, TNFAIP8, TNFRSF10B, TNFRSF12A, TNFRSF21, TNFRSF8, TNIK, TNKS2, TNMD, TNNT1, TNPO1, TNPO3, TNRC6A, TNRC6B, TOM1L1, TOMM20, TOMM22, TOMM40, TOMM40L, TOMM7, TOMM70, TOP1, TOP2B, TOR3A,
TOX4, TP53, TP53I11, TP53I3, TPI1, TPK1, TPP2, TPRKB, TPX2, TRA2A, TRA2B, TRAF4, TRAFD1, TRAM1, TRAM2, TRAP1, TRAPPC10, TRAPPC11, TRAPPC2, TRAPPC3, TRAPPC4, TRH, TRIAP1, TRIB1, TRIM2,
TRIM33, TRIM45, TRIM9, TRIP12, TRIP13, TRIP4, TRMO, TRMT11, TRMT112, TRMT1L, TRMT5, TRMT61B, TRMU, TRNAU1AP, TRPA1, TRPC3, TRPV2, TRRAP, TRUB2, TSBP1, TSC1, TSFM, TSLIG3A, TSPAN17, TSR1,
TSR2, TTC1, TTC13, TTC19, TTC22, TTC23, TTC27, TTC31, TTF2, TTI2, TTPAL, TTTY15, TUBA1A, TUBA1B, TUBB, TUBB6, TUFM, TUFT1, TUSC3, TUT7, TWNK, TWSG1, TXLNG, TXN, TXNL1,
TYMSOS, UACA, UBA3, UBA5, UBA52, UBA6, UBAP2, UBAP2L, UBC, UBE2A, UBE2D1, UBE2D3, UBE2E1, UBE2E3, UBE2G2, UBE2K, UBE2M, UBE2N, UBE2Q1, UBE2V1, UBE2Z, UBE3D, UBE4B, UBL4A, UBOX5,
UBQLN2, UBR2, UBR7, UBXN1, UBXN2B, UBXN4, UCHL1, UFC1, UFL1, UGGT1, UGP2, UHRF1, UHRF2, UNC93A, UNG, UNK, UPP1, UPRT, UQCR10, UQCRH, UQCRQ, USB1, USO1, USP13, USP22,
USP25, USP28, USP33, USP39, USP46, USP47, USP7, USP9Y, UTF1, UTP11, UTP3, UTP6, UXS1, VAMP7, VAMP8, VANGL2, VAPA, VAPB, VASH2, VASP, VAT1, VAT1L, VBP1, VCL, VCP,
VCPKMT, VDAC1, VDAC2, VDAC3, VEZF1, VIM, VIRMA, VMP1, VPS13C, VPS29, VPS33A, VPS54, VTA1, WAC, WAPL, WASHC2C, WASHC4, WBP11, WBP1L, WDCP, WDR1, WDR11, WDR12, WDR18, WDR26,
WDR3, WDR33, WDR4, WDR41, WDR46, WDR48, WDR5, WDR55, WDR74, WDR75, WDR76, WDR82, WDR91, WLS, WNK3, WNT3, WNT5B, WRAP73, WSB1, WSB2, WTAP, WWC2, WWP1, XBP1, XKR8,
XPO4, XRCC3, XRCC5, XRN1, XRN2, YAE1, YAP1, YARS1, YBX1, YBX2, YEATS2, YES1, YIPF1, YRDC, YTHDF3, YWHAB, YWHAZ, YY1, ZAP70, ZBED4, ZBTB2, ZBTB3, ZBTB33, ZBTB39, ZBTB44,
ZC3H4, ZC3H7B, ZC3HC1, ZCCHC17, ZCCHC8, ZDBF2, ZDHHC13, ZDHHC17, ZDHHC18, ZDHHC3, ZDHHC6, ZDHHC9, ZFAND1, ZFAND5, ZFP28, ZFX, ZHX2, ZMYM2, ZNF117, ZNF134, ZNF140, ZNF146, ZNF207, ZNF212, ZNF217,
ZNF219, ZNF22, ZNF257, ZNF263, ZNF267, ZNF271P, ZNF277, ZNF292, ZNF3, ZNF302, ZNF317, ZNF318, ZNF322P1, ZNF331, ZNF33A, ZNF35, ZNF398, ZNF419, ZNF43, ZNF45, ZNF608, ZNF614, ZNF684, ZNF695, ZNF696,
ZNF71, ZNF75D, ZNF787, ZNF80, ZNG1B, ZNRD2, ZP2, ZSCAN2, ZSWIM6, ZW10, ZWILCH
